# MP_SMALL_INTERPARIETAL_BONE

Organism: Mus musculus
Source: MSigDB 2026.2.Mm, Mammalian Phenotype Ontology

reduced size of the bone of the cranium that lies above and anterior to the occipital bone in some mammals

Members (22):
- Bmp1 (bone morphogenetic protein 1)
- Bmper (BMP-binding endothelial regulator)
- Chuk (conserved helix-loop-helix ubiquitous kinase)
- Dkk1 (dickkopf WNT signaling pathway inhibitor 1)
- Dlx5 (distal-less homeobox 5)
- Fgfr3 (fibroblast growth factor receptor 3)
- Foxc2 (forkhead box C2)
- Gja1 (gap junction protein, alpha 1)
- Mn1 (Mn1 proto-oncogene, transcriptional regulator)
- Mnt (max binding protein)
- Msx2 (msh homeobox 2)
- Nell1 (NEL-like 1)
- Pign (phosphatidylinositol glycan anchor biosynthesis, class N)
- Prkra (protein kinase, interferon inducible double stranded RNA dependent activator)
- Psip1 (PC4 and SFRS1 interacting protein 1)
- Rps6ka3 (ribosomal protein S6 kinase A3)
- Runx2 (runt related transcription factor 2)
- Sc5d (sterol-C5-desaturase)
- Shh (sonic hedgehog signaling molecule)
- Tbx1 (T-box 1)
- Tgfb2 (transforming growth factor, beta 2)
- Wdr19 (WD repeat domain 19)

Exact source: MP:0004384
